Organism: Xenopus laevis
Source: Gene Ontology annotations
Aspect: molecular function
Evidence codes: IEA electronic annotation

Genes annotated directly (2):
- otc.S (ornithine transcarbamylase S homeolog): enables, IEA
- cad.L (carbamoyl-phosphate synthetase 2, aspartate transcarbamylase, and dihydroorotase L homeolog): enables, IEA

Further genes annotated to more specific terms (9):
- glra2.L (glycine receptor alpha 2 L homeolog)
- glra2.S (glycine receptor alpha 2 S homeolog)
- glra3.L (glycine receptor alpha 3 L homeolog)
- glra3.S (glycine receptor alpha 3 S homeolog)
- gpr143.L (G protein-coupled receptor 143 L homeolog)
- gpr143.S (G protein-coupled receptor 143 S homeolog)
- gpr143l.L (G protein-coupled receptor 143 like L homeolog)
- sesn1.L (sestrin 1 L homeolog)
- slc7a6.L

GO term: amino acid binding
Binding to an amino acid, organic acids containing one or more amino substituents.
Identifier: GO:0016597
Parent terms: is a binding
Child terms with annotated genes: glycine binding (4); arginine binding (1); L-leucine binding (1); L-DOPA binding (3); L-tyrosine binding (3)
